Organism: Schizosaccharomyces pombe
Source: Gene Ontology annotations
Aspect: molecular function
Evidence codes: IBA biological aspect of ancestor; IMP mutant phenotype

Genes annotated directly (2):
- pet1: enables, IMP PMID:25195688
- pet2: enables, IMP PMID:25195688; IBA

GO term: phosphoenolpyruvate transmembrane transporter activity
Enables the transfer of a phosphoenolpyruvate from one side of a membrane to the other.
Identifier: GO:0089721
Parent terms: is a monocarboxylic acid transmembrane transporter activity; is a organophosphate ester transmembrane transporter activity
